# RPS27L

Organism: Homo sapiens
Source: Enrichr library huMAP
Set type: proteins that physically interact with the named protein or belong to its complex
Resource: http://proteincomplexes.org/

Genes (36):
- RPL3 (ribosomal protein L3)
- RPS15 (ribosomal protein S15)
- RPL31 (ribosomal protein L31)
- RPS4X (ribosomal protein S4 X-linked)
- RPL24 (ribosomal protein L24)
- RPS19 (ribosomal protein S19)
- RPS15A (ribosomal protein S15a)
- NPM1 (nucleophosmin 1)
- RPL11 (ribosomal protein L11)
- RPL30 (ribosomal protein L30)
- RPL23 (ribosomal protein L23)
- RPS23 (ribosomal protein S23)
- RPL35A (ribosomal protein L35a)
- RPS20 (ribosomal protein S20)
- RPL9 (ribosomal protein L9)
- RPS11 (ribosomal protein S11)
- RPL4 (ribosomal protein L4)
- RPL21 (ribosomal protein L21)
- RPS3 (ribosomal protein S3)
- EEF1G (eukaryotic translation elongation factor 1 gamma)
- RPL27 (ribosomal protein L27)
- RPL7A (ribosomal protein L7a)
- RPL13 (ribosomal protein L13)
- RPL18 (ribosomal protein L18)
- RPS3A (ribosomal protein S3A)
- RPS8 (ribosomal protein S8)
- RPL8 (ribosomal protein L8)
- RPLP0 (ribosomal protein lateral stalk subunit P0)
- RPS6 (ribosomal protein S6)
- RPL23A (ribosomal protein L23a)
- RPS21 (ribosomal protein S21)
- RPS25 (ribosomal protein S25)
- RPL14 (ribosomal protein L14)
- RPL27A (ribosomal protein L27a)
- RPLP2 (ribosomal protein lateral stalk subunit P2)
- RPL6 (ribosomal protein L6)
